# Craniopharyngioma

Organism: Homo sapiens
Source: Enrichr library Rare Diseases GeneRIF Gene Lists
Set type: genes associated with a disease
Resource: https://www.ncbi.nlm.nih.gov/gene/about-generif

Genes (51):
ANXA2 AVP BMP2 BRAF CA9 CDX2 CLDN1 CRABP2 CTNNB1 CXCL1 CXCL12 CXCL8 CXCR4 EGFR EPCAM ERBB2 FABP5 GFRA3 GHR GHRL HESX1 HIF1A HSD17B1 IDO1 IGF1R
IL10 IL6 MCM6 MGMT MIR150 MKI67 MMP9 NF1 NRAS P2RX7 PCNA POSTN POU1F1 PROP1 PTTG1 RET RUNX2 SHH SOCS1 SP7 SPARC SULT1A1 TOP2A TP53 TREM1
VEGFA
